microRNA set: intracellular transport of viral protein in host cell
Species: Homo sapiens
Database: miEAA, miRPathDB GO Biological process mature

microRNAs (1):
- hsa-miR-203a-3p
